Organism: Saccharomyces cerevisiae S288C
Source: Gene Ontology annotations
Aspect: molecular function
Evidence codes: IBA biological aspect of ancestor; IEA electronic annotation; IMP mutant phenotype; RCA reviewed computational analysis

Genes annotated directly (1):
- DUR12: enables, IMP PMID:6105114; IEA; IBA; RCA (part of allantoin catabolic process; occurs in cytosol; has input water; has input urea; has input carbon dioxide); 1 more

GO term: urea carboxylase activity
Catalysis of the reaction: ATP + bicarbonate + urea = ADP + 2 H+ + phosphate + urea-1-carboxylate.
Identifier: GO:0004847
Parent terms: is a ligase activity, forming carbon-nitrogen bonds
